# Allergic rhinitis (disorder)

Organism: Homo sapiens
Source: DisGeNET, all sources
Class: Disease or Syndrome

Score 0.3 or more (2):
- IL13 (interleukin 13)
- HRH1 (histamine receptor H1)

Score 0.1 to 0.3 (68):
IL4R, ABO, MS4A2, RORA, TLR1, SPINK5, ABCA1, AQP2, RERE, COL2A1, FCER1G, FLG, HLA-B, IFNG, IL4, IL5, IL7R, IL10, IL17A, LAMA3, LPP, SMAD3, NFATC2, NFKB1, PGM3,
PLCL1, PLCG2, PVT1, ATXN2, SULT1A1, TNF, BSND, PLA2G7, CDK2AP1, ST8SIA2, DNAH11, DYRK4, IL18R1, IL33R, DCAF1, RAD50, ACTR1A, RTF1, CLEC16A, SIK3, FOXP3, RBFOX1, ASXL2, BACH2, PRDM16,
FTO, SLC68A1, COX4I2, TSLP, IL33, SPPL3, ZPBP2, CARMIL2, DAW1, SYCP2L, JAZF1, LINC00486, NKAIN3, TTC6, LINC00299, LINC01426, LINC02240, LINC02341

Score below 0.1, mostly text-mined (376):
GATA3, LEP, IL1B, TLR4, ADAM33, ACE, IL6, CXCL8, IL9, IL18, RNASE3, STK26, ANKHD1, ANKHD1-EIF4EBP3, MMP9, SPP1, TGFB1, CASP1, ICAM1, CCL11, TNFSF4, SCGB1A1, POSTN, TLR7, IL17D,
MYDGF, IL27, IL13, CD14, CTLA4, F2RL1, IFNA1, IFNA13, IL37, IL22, CCR3, FOXJ1, IL12B, NOTCH1, SERPINE1, ENPP3, PLAT, CCL5, STAT6, TAP1, TLR2, TLR3, VEGFA, ARHGEF5, TIMELESS,
ADIPOQ, PTGDR2, HAVCR1, TLR8, BCL2L12, TIMD4, NLRP3, IL31, JAG1, AGT, AGXT, ALB, BDNF, BLK, TSPO, CD19, CD86, CHI3L1, CHRM3, CLC, CSF2, CST1, EPHB2, EZH2, FCER1A,
NRG1, HIF1A, HMGB1, IL1A, IL2RA, IRF4, ISG20, MATN2, MUC5AC, NGF, OMP, PIK3CA, PIK3CB, PIK3CD, PIK3CG, MAPK1, PTGS2, CCL7, CCL17, TAC1, VIP, TRPV1, NR1I2, TLR6, CCL26,
CYSLTR1, CPSF4, PTPN22, CD274, MRPL4, BPIFA1, RETREG1, SLC52A1, ANO1, EMSY, HRH4, CRLF2, IL25, FCRL3, MIR143, MIR146A, MIR155, MIR202, ECSCR, SFTPA2, AOC1, ACACA, ACTB, ADAM8, ADAM10,
PARP1, ADRB2, AHR, AKR1B1, ALK, AMY1A, AMY1B, AMY1C, APOA2, FAS, BCL2, BCL6, PRDM1, CALCA, CALCR, CAT, CD1C, CD28, CD80, ENTPD1, CD40, CD69, CDKN2A, CHIT1, CCR4,
CLDN4, CTBS, CUX1, CYBB, DECR1, DEFB1, DEFB4A, DMBT1, DNAH9, DNMT1, DNMT3A, DPP4, ATN1, EDA, EGR1, ETS1, F10, FCGR2B, FCGR3A, FOXO3, FLNB, FLNC, FN1, CBLIF, GJB2,
NR3C1, GRP, GSTP1, GSTT1, HARS1, HCLS1, HDAC1, HDC, HLA-DPB1, HLA-DQA1, HLA-DQB1, HLA-DRB1, HLA-G, HNMT, IFNB1, IGHE, IL1RN, IL2RB, IL3, CXCR1, CXCR2, IL12RB1, IL12RB2, IL13RA2, IDO1,
JAK1, KCNK2, KLRC1, KNG1, LBR, LCK, LGALS3, LOX, LTC4S, SMAD2, MBL2, MC1R, SCGB2A1, SCGB2A2, MMP7, MT-CO2, MTHFR, MTNR1A, NEU1, NEU2, NFIA, NOS2, NPY, NT5E, OSM,
SERPINB2, PBX2, SLC26A4, PLAU, POMC, PPARA, PPARG, PRKCD, PTGDR, RAG2, RGS1, RNASE2, RORC, S100A7, CCL2, CCL13, CCL20, CCL24, SRSF5, SFTPD, SOAT1, STAT1, STAT3, ADAM17, TAP2,
TCF3, TGFBR2, TIMP1, TLR5, TNFAIP3, TNFRSF1B, TRAF6, TWIST1, TNFRSF4, TYRO3, TYRP1, UCN, UGT8, USF2, VDR, VIM, VIPR1, VIPR2, WNT2B, CXCR4, ADAM12, GAN, EPX, KLF11, KHSRP,
TNFSF11, USO1, SOCS1, DYNLL1, IL36R, SOCS3, HGS, IL32, SOCS6, PCYT1B, TBPL1, POLR1C, BMS1, DLEC1, ABCB6, EBI3, CALCRL, SEMA3A, NOD1, DLC1, NXF1, GJB6, PSIP1, CIC, SIRT1,
SEC14L2, PADI4, SOSTDC1, NOX1, SIGLEC7, CHIA, SIT1, ICOS, DUOX2, NOX4, ADIPOR1, PHF11, IRAK4, IL23A, DUOX1, TLR9, FEV, TET2, SDAD1, IL17RB, OSGEP, EAF2, PRDM10, ODF2L, IL21,
SIGIRR, GAS5, P2RY12, ADIPOR2, DHX40, HDAC11, TET1, LPAL2, TLR10, FCRL5, FAM167A, HAVCR2, ORAI1, ORMDL3, IL17F, SCGB3A2, MRGPRX2, PIK3AP1, SOCS4, RBM45, IL31RA, SLCO6A1, DOCK11, HT, CDC42EP5,
IL23R, KLB, SLC5A8, IFNLR1, COPD, IFNL2, IFNL1, CLEC4D, GSTK1, NPSR1, MIRLET7E, MIR126, MIR149, MIR15A, MIR21, MIR30A, MIR133B, MIR375, SFTPA1, GSTT2B, MIR487B, POTEF, CCR2, C20orf181, DEFB4B,
MTCO2P12

UMLS: C2607914
